# Gamma-aminobutyric acid type A receptor subunits (GABR)

Organism: Homo sapiens
Source: HGNC gene groups

The GABA A receptor (GABA AR) is an ionotropic receptor and ligand-gated ion channel. Its endogenous ligand is gamma-aminobutyric acid (GABA), the major inhibitory neurotransmitter in the central nervous system. Upon activation, the GABA A receptor selectively conducts Cl-ˆ’ through its pore, resulting in hyperpolarization of the neuron. This causes an inhibitory effect on neurotransmission by diminishing the chance of a successful action potential occurring. The reversal potential of the GABA A-mediated IPSP in normal solution is -ˆ’70 mV, contrasting the GABA B IPSP.

Members (19):
GABRA1 GABRA2 GABRA3 GABRA4 GABRA5 GABRA6 GABRB1 GABRB2 GABRB3 GABRD GABRE GABRG1 GABRG2 GABRG3 GABRP GABRQ GABRR1 GABRR2 GABRR3

Identifier: HGNC group 563
Parent terms: subgroup of Ligand gated ion channels; subgroup of Gamma-aminobutyric acid (GABA) receptors
